Organism: Rattus norvegicus
Source: Rat Genome Database disease ontology annotations
Evidence codes: ISO sequence orthology

Genes annotated directly (1):
- Ubr7 (ubiquitin protein ligase E3 component n-recognin 7): ISO from OMIM; ISO from ClinVar PMID:25741868

Disease: Li-Campeau Syndrome
An autosomal recessive syndromic neurodevelopmental disorder characterized by global developmental delay with impaired intellectual development, dysmorphic facial features, hypothyroidism, and variable abnormalities of the cardiac and genital systems. Caused by homozygous or compound heterozygous mutation in the UBR7 gene on chromosome 19q32. (OMIM)
Identifier: DOID:9003293
Synonyms: LICAS
Parent terms: is a intellectual disability; is a hypothyroidism; is a Facies; is a Developmental Disabilities
